Organism: Homo sapiens
Source: miEAA, NPInter mature

microRNAs (20):
- hsa-miR-183-3p
- hsa-miR-181b-5p
- hsa-miR-31-3p
- hsa-miR-186-3p
- hsa-miR-1252-5p
- hsa-miR-194-3p
- hsa-miR-502-3p
- hsa-miR-493-3p
- hsa-miR-181c-3p
- hsa-miR-3185
- hsa-miR-1269a
- hsa-miR-4262
- hsa-miR-501-3p
- hsa-miR-892b
- hsa-miR-1253
- hsa-miR-629-3p
- hsa-miR-181d-5p
- hsa-miR-221-3p
- hsa-miR-222-3p
- hsa-miR-181a-3p

microRNA set: NIPAL4
